# FMN binding

Organism: Sus scrofa
Source: Gene Ontology annotations
Aspect: molecular function
Evidence codes: IBA biological aspect of ancestor; IDA direct assay; IEA electronic annotation; ISS sequence or structural similarity

Binding to flavin mono nucleotide. Flavin mono nucleotide (FMN) is the coenzyme or the prosthetic group of various flavoprotein oxidoreductase enzymes.

Genes annotated directly (3):
- DPYD (dihydropyrimidine dehydrogenase): enables, IDA PMID:9860876
- IYD (iodotyrosine deiodinase): enables, IEA; ISS
- PPCDC (phosphopantothenoylcysteine decarboxylase): enables, IBA; IEA

Genes annotated directly: enables, IEA; IBA (6):
MTRR, NDOR1, NOS1, NOS2, NOS3, POR

Genes annotated directly: enables, IEA (6):
DUS2, CALN1, NDUFV1, PNPO, HAO2, HAO1

Identifier: GO:0010181
Synonyms: flavin mononucleotide binding
Parent terms: is a ribonucleotide binding; is a anion binding
